# GOBP_GLUCURONATE_METABOLIC_PROCESS

Organism: Mus musculus
Source: MSigDB 2026.2.Mm, GO biological process

glucuronate metabolic process

Members (6):
Akr1a1, Cryl1, Dcxr, Sord, Ugt1a6a, Xylb

Exact source: GO:0019585
